plastid-encoded plastid RNA polymerase complex
Homo sapiens, Harmonizome dataset COMPARTMENTS Text-mining Protein Localization Evidence Scores 2025

An RNA polymerase complex containing polypeptides encoded by the plastid genome. Plastid-encoded DNA-directed RNA polymerases resemble eubacterial multisubunit RNA polymerases, with a core composed of alpha, beta, and beta-prime subunits. Some forms contain multiple additional subunits. An additional sigma factor subunit is required for promoter recognition. (Gene Ontology, GO_0000427)

Link: http://amigo.geneontology.org/amigo/term/GO:0000427
Set type: cellular component
Association: protein-cellular component associations from automated text-mining of biomedical literature
Measurement: association by text-mining

Genes (695):
PGC, LAP3, PEPD, ANPEP, CNDP2, ENPEP, PGM2, PEBP1, CTSD, PGM1, SHMT2, PGA4, CLPP, CTSS, PGA3, GRN, GRIA1, PGM3, DNPEP, DAZAP2, SLPI, CTSB, FBF1, MYBL1, RNPEP,
HTRA1, LAMP1, GRIA4, CLPB, GAPDH, PGA5, HSPD1, ARX, VPS11, PGPEP1, GLO1, OR5AC2, SQSTM1, ATG7, TMSB10, GRIA3, CTSE, CTSL, AK2, PTBP2, AGBL2, BECN1, GNPDA1, DERA, RNF183,
MAP1LC3B, CLPX, DSPP, ZC3H12D, GSR, ANXA5, SORD, CELA3A, ATG5, IDH1, B2M, MAST4, PPY, HSPE1, ITPA, PDF, MCCC1, PXDNL, PXDN, MAP1S, GRIA2, IFNG, MMRN2, METAP1, HPRT1,
CTRB1, CASP3, HEMK1, CTRB2, MDH2, SOD1, PROC, IDH2, LDHA, GRPEL1, ENO1, CTNS, NUDT14, GUK1, ULK1, GLMN, XYLB, MTOR, LARS1, GANC, INS, CD4, NALF2, UBL4A, AK3,
ESD, AK1, TNF, NT5C, LCE1C, RBM46, MAP1B, SHMT1, TYRP1, COPS2, CD8A, FUCA1, NFS1, CCNQ, HCRTR1, OR4Q3, MFSD6, DEFB1, TBX22, EPHA2, CTTNBP2, NOA1, AMY2B, CACNG2, AMY2A,
TPI1, VCX3A, EEFSEC, GRIK5, HCRT, NSMCE4A, SEBOX, LCE1A, AMY1B, MLKL, NCOA4, NBR1, LCE1B, APP, HSP90AB1, TBL1X, HSP90AA1, TXN2, CYCS, ASRGL1, ACP3, SLCO6A1, UCK2, LAMP2, OPTC,
AKT1, GNPTAB, NPS, GALE, NEGR1, GPT2, NPTX2, CTRL, PIGZ, IL10, CPB1, ISCU, CPZ, IL6, RAD51, ABO, MYC, MTERF1, PDE6B, PDHA1, GABARAPL1, PRTN3, MMP2, TALDO1, CACNG8,
CSN1S1, PIK3CB, ACY1, MAP1LC3A, DPP4, PCSK1, GABARAPL2, GGT6, PRTG, CASP8, LRBA, YME1L1, PRKAA2, MTERF2, CLSTN1, FOLH1, ERBB2, HSPA4, PFAS, PIK3CA, MTERF3, LOC102724560, CD274, AK4, PIK3C3,
PIK3CG, YBX3, SMLR1, STUB1, LGALS3, PPP4C, PLG, FLG2, LHB, AMBP, HBB, MGAM, FLG, CBLIF, BHMT2, SART1, PRODH, ENO2, SEC14L3, NUBP2, WIPI2, TMEM192, SEPHS1, ZFHX2, ATG14,
AKTIP, TP53, CCNY, CD1D, EPRS1, ADCY8, LOX, ATG12, PELI1, HEXB, ADH1A, GGT7, SLC25A21, EGFR, CNIH1, NETO2, CCDC50, HSD17B8, PRKCSH, CHD7, ATIC, FTMT, GUSB, FOS, CFLAR,
RIPK3, DUOXA1, CALM1, ATP5IF1, ASCL3, VPS26A, LRRC36, EGF, ZNF410, FTH1, SNX5, CST5, PKM, CIAO2B, GPD2, IL1B, ELF3, HAGH, RPS2, WARS1, ANXA1, PECR, LDLR, CHRNB1, PTPRJ,
OPRM1, BCL2, PARP1, NTS, RAB7A, TGM1, GC, F13B, PRKAA1, ATG13, CALM2, IL2, NLRP3, H6PD, RRM1, DMBT1, MB, TFEB, DUT, CRYBG3, MOXD1, PIGC, CNIH2, PRH1, NFAT5,
NDUFAB1, RBKS, S100A2, ASPN, DNAH8, PSMA5, DIABLO, PRH2, TTC33, LARS2, GDPGP1, ATG16L1, KLK6, APLF, PIGQ, DPP7, RNF7, TRO, RIPK2, ATP6V1B2, CASP1, TMEM37, KCTD11, CHIT1, NPC2,
PGLYRP2, FTL, ESX1, HLA-DRB1, EGLN2, SLC9A5, LACC1, PPT1, TRIM32, VDAC1, KNG1, MIER1, DKK1, RPS17, NISCH, PNPT1, C8A, ADCY10, CCKAR, GM2A, CNIH4, HSH2D, SNCG, GOT2, SELENOI,
CELA3B, C5, GPT, PLEKHF1, NETO1, SMOX, ADA, PRKN, BDNF, HAO1, M6PR, GRIN2B, ZNF521, DEFB104B, COX4I1, EARS2, UCK1, HTR1A, CLCN5, TPH1, SNCA, COPS3, B3GALNT1, CFB, GALM,
TTC14, SLC45A3, DEFB104A, XAGE1A, CLN5, VPS45, GPR15, IFNA1, SERPINA1, ACTA1, FOXP3, ST6GALNAC1, FDX1, ADSL, VPS18, NOCT, TGFB1, UCKL1, ACSF2, RAB5A, FAM184A, AARS1, MAPK3, GGT1, TFRC,
NAT8, QDPR, RPIA, STRADA, RB1CC1, TLR4, SYNJ2BP, CUBN, DTD2, BIRC5, SMPD1, TAX1BP1, TNFRSF10A, SNX6, MTFMT, PELI3, DEFB103A, SCGB1D2, GAST, CDK16, GLRX5, IL17F, THOP1, LTA4H, PEBP4,
PRNP, RGMA, RPS6KB1, PRSS58, ATP6V1D, BACE1, LIPF, ADH7, UCMA, GMDS, DHFR, HLA-DRB3, MAGEA1, PTPRC, PELI2, CD44, OPN1LW, SDHA, PACRG, DYNLRB1, ATG101, CMPK1, CAB39, AMBRA1, BAX,
CPNE1, FN1, MMP25, UGDH, MMP9, ZFY, TEX264, GRIN2C, IL2RB, GALNS, NAGA, CLN3, SSR2, SLC40A1, ERVW-1, PRMT3, RCC2, EHD1, NCS1, HDAC9, LOC124905743, ADSS2, REXO5, GLRX, PIF1,
ZNF175, XIAP, AOC3, MAPK8, CD33, IDE, FCGR3B, BIRC7, ACSL4, SYNRG, IFNB1, LTF, CTU2, ACO1, HLA-A, NRG2, LDHD, PRL, KLK11, POTEF, LCN2, POU2F3, IL4, POMC, GGTLC3,
LALBA, IGF1, IGBP1, TRPC4AP, CA2, NAGLU, GCDH, VIM, YDJC, SOD2, TOMM20, SNCB, FCGR2A, BCL2L1, IGF2R, H2BC21, S100A6, PHF1, GABARAP, PCDH8, IREB2, RIPK1, VCAN, CTSG, SYN3,
ESR2, CHAC1, TBK1, FLII, SMC6, MYH14, SNX2, ABCD3, RAB43, H1-0, CREB1, STX17, PEDS1, HLA-B, PMEL, GRIN3A, VPS29, KARS1, CASP9, NTRK1, SCIN, FAR2, ASNS, MRI1, ADH1B,
JUN, CCL2, TDO2, LOC102724197, CSF2, ACSBG1, MCEE, HTRA2, CD69, PHGDH, ACE, RAB9A, BACE2, IGFBP2, TRIM5, STEAP1, SOCS4, PAPPA, NRDC, PRDX5, CPOX, TET1, LGMN, VWF, CGAS,
FCGR2B, DPP6, MPZ, AKR1C2, GBA1, C1QBP, PRKACG, MMP8, BDH1, SERPINB1, AFM, CDA, SLC6A1, THBS1, IDO1, PRKCA, KLKB1, TRIM3, MMP11, CTAG1B, DNAJB1, ECM1, AGMAT, PRKACB, FGF13,
PCDHGA2, DCAKD, DRAM1, HBA2, AARS2, PAX9, CTSZ, SLC6A12, TH, NPTXR, PLAT, TRPV4, CAPN1, KRT15, ATP6V1B1, STK11, NAPSA, YWHAE, ATP4A, ATP12A, CS, CSRP1, FADD, AGRN, CD300C,
GPX4, CALM3, ENGASE, OCRL, PRDX2, GNMT, GP2, NGFR, PCDHB16, A2M, GLUL, TRIM6-TRIM34, IGLL5, PEDS1-UBE2V1, ORM2, UVRAG, CRY1, VPS4B, CA1, GPKOW, QRSL1, CIDEB, TLR2, RHAG, SLC25A18,
PTPN14, CD163, TREH, ATP5MC3, LYZL4, RAB4B, TSTD1, CD276, HMGA2, HBE1, AMDHD1, SLC9A1, OAF, HSPA5, SLC51A, GKN1, GOLT1A, PEX13, PCBP2, NPPA, TMBIM6, SPMIP8, A1BG, EEF2, KLK1,
PCNA, DAGLA, DACT1, ANTXR2, DPPA3, LY86, NPRL2, SLC6A4, NPY, CPA6, XPNPEP1, SEPTIN2, GRIK1, SLC3A2, TAC1, PSMD5, TUBB2A, CALR, BMP2, GZMB
